Organism: Homo sapiens
Source: Enrichr library TRANSFAC and JASPAR PWMs
Set type: genes with a predicted binding motif of a transcription factor near the promoter
Resource: http://jaspar.genereg.net/html/DOWNLOAD/

Genes (1377):
UBAP2L, TP63, OR52K2, WWOX, DSC1, ZNF197, RMDN1, TOX3, OR51I1, GARIN2, SEMG1, ANGPTL7, MAGEB3, CRIPAK, LRRTM3, CCR4, CCL26, TBC1D13, OR2H1, FTMT, FOXP1, LRGUK, UGT1A8, GOLGA8A, YLPM1,
LRRC70, KRT24, ZSCAN12, FAM47C, UBE2E3, EXO1, GABRA3, ENTREP1, KCNJ15, KDM3A, SNU13, HELQ, MCM6, MGP, HEPACAM, UST, ELF1, CRISP2, LOC100132396, TCEAL3, OSBPL9, GFM2, CCDC60, HOPX, LYPD1,
SMAD6, HSFY2, NOS1AP, SPINK1, NBPF11, YWHAZ, SCNN1G, MAGEB18, CCN4, DKK3, SERPINA6, MYH4, NPHS2, WNT5A, POPDC2, PCNX2, NEK1, TRAF3IP3, PPARGC1A, LCE3E, FRK, LSAMP, RBAK-RBAKDN, LOC100130890, NPFFR2,
ACTA2, SMAP2, CNGA4, MYL1, KHDRBS2, PGBD1, CSH1, GPR65, OR4A5, RAB37, SLC17A3, DDX60L, HCCS, ERC2, AK3, ADAM29, DTX3L, TP53TG3, GTF2H4, YOD1, LCTL, NRXN3, ASIC5, CRB1, NCOA1,
ACSM2B, BBS12, ASL, EVX1, ARAF, CCL3, CD33, SLC17A6, TMCO6, MB21D2, IL36G, DLG2, KCNMB2, FREM1, ATP6V1G3, MLYCD, CSHL1, USF3, IDH1, ANGPTL4, SGK1, LHFPL6, ZNF83, SLC39A8, CT47A7,
MTUS1, SI, HMGN3, ADH5, SLAMF6, KLK14, TEX9, DTNB, LRP2, SLC5A12, CDH12, ACSM3, ERAP2, PLCL2, WFDC10A, NXF2, ADH1C, C19orf25, STEAP2, FAM47B, FCGR2B, HIP1R, RB1, OXSM, MS4A6E,
ZNF33B, TMPRSS15, ERG, ESRRG, SEC11A, EFHC1, ATAD3C, CES3, ARHGAP29, CXorf51A, IL2RB, FAM185A, STARD13, ACSM2A, BAGE5, IPCEF1, TYR, CENPP, BEX5, PI16, BEST3, ZNF662, ARMH3, SCOC, INSC,
MYO1E, KLRC1, MPV17L, CLOCK, TIMM8A, TMEM47, ZNF714, ZNF215, KRTAP1-1, CAP2, CCNH, RSPH4A, DSG3, FRMD3, TRIM36, RNF135, PBRM1, MS4A4A, C6orf141, FUT8, NBPF15, COL6A3, CPS1, DIO2, CHRM3,
C10orf67, ATCAY, CYFIP2, TMEM225, CNTNAP1, SELL, EEF1E1, ATP6AP1L, FAM204A, SCML4, LNPEP, ASAP3, PCDHA9, MMP3, ATP5MC3, C3orf22, CYSLTR2, CYSLTR1, TNFSF4, MUC20, NPY1R, UGT2B11, HTR3D, PRAMEF13, CLRN3,
VAMP4, GLYAT, SPINK6, PAPLN, CMSS1, LY6K, DUSP10, ANGPTL5, KRTAP4-1, PALLD, PDGFRL, WLS, CCL8, PDE4D, AGR3, IDI2, ZNF157, RSPO3, ABTB3, ATP6V0A1, CPB2, IAPP, GSTA3, WNT8B, KCNJ13,
CALHM5, GRIA2, CHRM5, GPR85, NACA2, GABRA4, BPNT1, RFX2, C16orf89, TNFSF12-TNFSF13, KRTAP9-4, KRTAP5-2, VPS13C, DBT, HK1, STEAP4, FAM133A, MAMDC2, TMEM160, C16orf54, MEIS2, FDCSP, SPAG11A, LSM6, GBP6,
TNPO2, C4BPA, NRTN, MKRN3, MRS2, CAPSL, COL3A1, ARHGEF9, TP53RK, FOXP3, AJUBA, SLAMF7, STXBP5L, AGPAT1, SAMD4A, FAM209B, ARGFX, PLCB1, FZD2, FAM216B, NOX4, AKR1B10, DNMT1, ADAR, VAV3,
RCN2, EEA1, GRM3, AHR, MTX3, TCEAL8, ZNF229, CT45A2, IQCF2, MME, RPAP3, NMS, FASTKD4, SPTLC3, CCL4L1, IYD, PRAMEF8, CEP162, PCDHB2, GHITM, TRPC6, SETDB2, BNIPL, CLUL1, LRMDA,
CABCOCO1, BLNK, DBR1, SLC44A1, ALDH1A2, KAAG1, CCKAR, NCOR1, SRPK1, CEP85, KLK5, TANC2, SSTR1, CT45A1, BCL2L14, TRMT9B, DDX49, PPIAL4D, FBXO39, CHODL, LINC02903, FICD, SLFN12, IFNLR1, LCK,
AQP8, PKHD1L1, SLU7, CD36, ZNF227, ELK1, SRSF7, CRYGS, SAA1, SULT1C2, RP9, ASAH1, WFDC11, BTN2A2, RAD21, CD69, OR2B3, BCL2A1, NAB1, SPAG11B, NEUROD4, RND3, CDH7, CPSF6, CPSF7,
MOSPD2, REDIC1, CHN1, CWF19L2, ERAP1, OR4C12, VN1R10P, RNF5, LYZL2, IKBKB, LINC02915, GOLGA8B, CENPB, POM121C, CSTPP1, PKP4, CRYBB2, UACA, TANC1, MYH13, DTNA, ATP10B, TIMM17A, SMCP, TRIM43,
UGT1A10, NUDT7, C8orf34, FCF1, MMP10, MPZL3, SDCBP2, ADGRL3, FSAF1, TRMT10C, CTNNA3, HAX1, INSL6, TNFSF10, RPP38, SIAE, DHFR, NDST4, ADAM30, CA6, SLC19A3, SUMO4, MGST1, TRMT44, ADH1B,
LRFN3, AKR1D1, SLCO1C1, SHOX, LUZP4, NPY5R, ZNF202, GORASP2, BNIP5, LITAF, C3orf36, ING3, RFTN2, RIDA, ZCCHC3, DNAJC24, ZNF710, LAMP2, AMELX, WEE2, CCDC190, SEMA3E, BCL6, ARHGAP32, CCDC27,
CHST9, PPP2R3A, PCDHGC3, MUC16, FAM169A, CT45A3, ABCC11, NAT1, CDH6, WDR72, VWC2, LRIT3, MPDZ, PCDHA11, BAGE2, KRTAP4-8, ACKR4, CUBN, SERPINB8, SLC26A7, CPA5, PZP, CTNNAL1, ADH4, CXCL11,
TRIM42, TMED9, ASTN1, RBAK, CT45A5, OR56A1, XRRA1, GALNT2, GCNT3, ANGPT2, RGMB, SCG2, OR51Q1, IQGAP1, CYP17A1, KCTD6, FANCG, EXO5, NDUFS4, ARR3, RGS1, RNF146, SULT1A1, DIABLO, H2AB1,
KCNJ1, IFNB1, WDR41, HSD17B4, IL20RA, FAM117A, CRKL, ALKBH3, PMCH, DMD, AKR7A3, DNHD1, TSPAN8, CCDC82, MAP3K19, BAGE, C9orf72, NXPE4, ITGB6, TACC1, ZWINT, KIRREL1, ZMIZ2, ETV1, TMCO5A,
TMEM150C, PLG, NCKAP5, CROT, NOP10, MGAM, ARFGEF2, ROBO1, ZP3, FAM229B, WWTR1, MGAT4C, WFDC5, TOR2A, SCN1A, SPRR2A, ZNF253, PWWP3B, RERGL, CRP, METTL18, ZSCAN16, SCN3A, MBNL3, HBG1,
P2RY13, LRRN4, HSD17B12, TDRD1, OR4K1, NR0B1, DZIP1, GPR156, LYRM2, CDYL, CFAP299, CYP4Z1, RFK, FAM120A2P, LHCGR, ZC3H14, PTGR2, COLEC11, MAD2L1BP, GRIP1, OPRM1, CTTNBP2, IFIT2, FHIT, WFDC6,
ELOA2, LMOD1, MACROD2, FBXO25, ANXA13, LOC286238, SLC25A6, SPACDR, SAPCD1, SPRR3, LRRK2, ACSM6, SCAMP3, NFE2, PGA4, KRTAP12-2, COX6C, CCR10, NTS, GPR88, ENPP6, SCT, CDK1, CSPP1, MLLT3,
NRXN1, SLCO6A1, AMIGO1, CTXN3, NME8, LRTM3, SKA2, LCP2, CLIC5, SLC60A2, PKLR, SSX1, CSN1S1, OTUD1, MS4A2, RBMS3, FGD1, SLAIN1, BDNF, PDE11A, S100G, CBY2, PLEKHS1, CHCHD6, CGAS,
PPIAL4A, MPC2, SLC7A11, PGA5, RP2, RAB5A, MDGA2, IGF1, ADAM2, ALG1L1P, TNN, FAM186B, GALC, NUTM2G, TM4SF18, AFG3L2, HBD, CAPNS2, LRRCC1, MSRB2, FNDC3A, ARHGEF3, MARCHF8, CFAP300, HOXB2,
CACNA1A, GGCX, DCSTAMP, TAS2R38, ZFC3H1, SIGLEC6, NUTM2F, TBC1D5, SMR3A, TIMP4, ZNF484, ARL13B, GLRA3, MGME1, PAH, KDM4E, DRD2, GALNT6, IL17F, CASP4, MYLIP, ASB15, ZFYVE1, NIPSNAP2, ZCCHC4,
UCP2, HEPACAM2, PLEKHB1, PRR16, EDIL3, CALCOCO2, HOXB13, HIPK1, SOCS4, CALCR, PPP3R2, TSEN15, KCNC2, MEP1A, TENT5D, PIGC, PLAC8L1, HOXA10, FSHB, FH, INO80D, CORIN, ZNF226, MARCHF6, CCDC102B,
PTX3, GSTM4, INA, CHMP4C, SPHAR, HSD11B1, KRT222, POU3F4, EPCAM, CNTNAP3, COPS5, TRIM43B, LPXN, CLEC14A, FBXL21P, AGER, KASH5, SPEF2, ADGRE1, EIF4G3, GEMIN8, MPZL2, ANKRD7, CENPI, ZNF560,
GRAMD1C, PLA2G4A, TTC13, SH3BGRL, RTCB, ZFHX3, ADGRF1, SLITRK6, SGMS2, DEFB121, CHAC2, GRPR, SWT1, OR4C13, DYNAP, SETD9, DNTTIP2, MUCL1, ABLIM1, ZNF462, PGA3, RXFP2, DHX32, HOXB7, SLC25A53,
KLHL31, PRAMEF1, GPR171, BNIP2, DEFB110, CPB1, GAS7, FAM107B, TESPA1, ZNF521, SAT1, PLAC8, POGLUT3, RAB29, REXO2, CTSC, LARP6, SELENOP, EFCAB3, BRD7, DPP10, ABCB1, KIFAP3, FILIP1L, IVL,
GRAMD2B, ACSS3, ANXA4, CSH2, PIP4P2, FAM120C, MID2, SLC17A2, ZFHX4, GABRB1, GNRHR, MOBP, HOXA2, PPP1R42, PPP1R12B, CD22, KLHL14, CD1E, IL19, APOBEC3C, BBS7, RPL41, C1QL3, ARHGAP6, NUP160,
KDM1A, IWS1, PTH, ASMT, GINS4, G6PC2, MBD3L5, HAS1, H2AB3, EPG5, SIDT1, STAC, CD28, CSN2, DEFB107A, ADIPOR2, RANBP17, PIP4K2C, GKAP1, SNTG1, SAMM50, MS4A7, ADGRF3, RPL23, TNFAIP6,
SBSPON, TRPM6, PHOX2B, RCSD1, EPGN, CNTN6, SLC1A3, PCDHB13, SGCD, PLPP1, TMEM270, TXLNGY, MBD3L4, HBE1, MS4A14, TNNI3K, CLLU1-AS1, ALB, FUZ, GET1, CHST4, XCR1, STK10, LRRC39, CYP4A11,
AKAP4, MTHFD2, RARG, ESD, ZNF33A, SLC35F3, GLYATL1, CFAP58, NDP, ITIH1, TMPRSS11BNL, SPMIP2, CIITA, NBAS, NBEAL1, PLA2G5, TCEAL9, AKR1C4, CLCA4, EIF2S1, TBC1D22B, MAP1S, CFHR3, ORC2, PRSS16,
GABRA1, FYB1, TAFA2, ZNF680, MEIOB, RALGAPA1, MITF, GRIN3A, FGF13, TEX10, ZNF827, SLC23A2, SOX6, SEPTIN8, CETP, CD300LD, RBMXL2, GATA5, VIP, CSRNP3, DPYSL3, MRPL13, SLCO1B1, CAD, SGCZ,
RFFL, PAK3, ACRV1, JAM3, PHIP, COX8C, KNG1, PPP1R3A, GK2, CFD, LOC730755, TRIM34, UBE2W, OR52D1, ZNF772, CRCT1, ANKS1B, PCDHB7, SSB, OR12D2, AKAP7, DHRS7, EYS, CGA, NHSL1,
NR3C1, OTX1, SYNE1, TLK1, FDX1, KRTAP27-1, TRIM55, RIT2, ZNF177, CCNQP1, RAD54L2, ZNF114, SYT9, C6, F11, CC2D2B, CMTM1, ZNF280A, SPX, CA10, DHRS9, LGALS8, TRIM69, RLIG1, SYBU,
MTHFD2L, TCAF2, RAB3IP, SMIM8, BAAT, EPPIN, ZC2HC1B, PLA1A, AOC1, ENPP2, PI4K2A, ZNF112, NPHS1, ZBTB20, NSDHL, SSR3, IFT80, TYRP1, HPS3, RCN3, KIRREL3, EPHA7, MYOM3, TNNT1, FGL1,
ZIC1, SBK1, TMTC1, OR10Q1, NSUN6, PPIAL4F, NCR1, PWWP2A, HPGD, CFAP61, IFNA5, HIGD2A, SLITRK1, ZNF562, DTHD1, SIRT2, MROH9, PRAMEF14, SLC25A44, PLGLB1, RPL10L, TG, SYPL2, TBXAS1, ZNF17,
NEDD9, HIF1A, LRRC8B, KCNA7, MED18, BUB3, DLGAP1, CCDC198, DEFB107B, PMP2, LRRC19, MIA2, PEAK1, SDR16C5, DEFB126, HLA-DOA, ODZ3, ARPP21, LOC100287482, NREP, ANKS4B, FBH1, TRIQK, CASP5, FZD3,
TEX47, PPM1K, HNRNPR, ZNF493, CDH26, TIMD4, CCDC70, L3MBTL4, ETFBKMT, EQTN, SLC9A9, NUBPL, HSFY1, ZFP64, PHACTR2, CRISP1, TBC1D14, SYTL2, NELFCD, ZBED2, MORC1, SPRR2B, MAP1B, NIM1K, FBXO33,
DSPP, RXFP3, ID3, SLC35F2, CDV3, SLC15A2, SPC25, NME9, RGS8, SDHC, MBD3L3, APCDD1L, NAT2, B4GALNT2, SERPINI2, ADH6, ECE2, RUFY3, ROS1, IL33, RERE, GTF2H1, BATF, DAOA, BFSP1,
PPIAL4C, MCM3, SPRR2E, MRC1, PRL, NKX2-4, PDZD11, SPAG4, EPHA5, VCAN, RPL29, SAA4, F13A1, PTPN22, ARHGAP42, CD2, DTX3, PCDHGA2, LPAR6, MORC4, LGALS14, COPZ1, CAV1, CFAP221, PHLDB2,
AP1G2, HSD17B10, S100A7P3, LTBP2, C5, INPP4A, CHD3, CALCRL, FUCA1, NAA15, RCAN1, SLC35G1, KRT34, FANCD2OS, ELSPBP1, SELE, ADAMTSL1, CATSPERB, FIRRM, KDM5D, ABCG4, PRR7, CHGB, BAGE3, DPM3,
PAK4, NDUFA5, OPTC, EVI5, PDE4DIP, TRIM25, DCN, MEOX1, FANCL, FERD3L, RNF11, CCR3, FOXO4, FMO4, PLEKHO2, GSTA5, PLEKHA8, DPF1, CT47B1, DLC1, PIWIL4, GRIA3, SLC9A4, FMO2, OSBPL6,
CUEDC2, IL13RA2, HCRT, LMNTD1, PCDH17, SLC2A12, TAS2R13, SLC24A5, KLHL25, P2RY12, SLC36A4, LMBRD1, PAPPA, PLGLB2, NOX1, TTC39A, SPATA9, RIOK3, EPPIN-WFDC6, HBG2, SAMD13, TRDMT1, KLHL13, NUP35, PAM,
SCNN1B, TCEAL6, SESN1, FAM9C, NMT1, KPNA2, KRTAP4-11, POU4F1, PPBP, GSG1, TMEM167A, ARID4B, FAM170A, PPIAL4G, FMO3, WFDC8, NOX3, CD300E, TFAP2B, DPY19L1, RPL17-C18orf32, RNF8, NLK, IL36RN, PLCXD3,
CDKN2A, MAGEE1, P2RX7, IFT70B, GREB1, FAP, OTUD4, ZNF780B, YTHDF3, JAGN1, HEXB, SERPINB11, GRIA1, ABHD12B, NPY4R, NKX3-1, C1QTNF7, PKIB, C1GALT1, GPR176, PCLAF, IFNAR1, BAGE4, SDC2, ANKUB1,
ZNF337, NCBP3, ATP5PF, PLD1, MARK1, R3HCC1, DEFB1, OR10J1, ATP8B4, HNF4G, MSRA, RPS6KC1, CTSS, IL2, TBCCD1, ABCC5, TRIM31, KRTAP1-3, CUTA, ITGA7, LAMTOR3, TMEM268, PCNA, NEGR1, RPRML,
ABL2, IL1B, GPKOW, ELAVL4, TNMD, TRMT10A, GSTP1, AXDND1, MATCAP2, ATRNL1, MUC7, LILRA5, TSPYL4, LOC100287718, PHC3, MEIS1, PRR5, HTR3A, ADAD1, PHACTR4, MRGPRX3, LANCL1, GRM1, NAV3, MAGEB16,
ABCC9, SLFN11, SULT1A4, DTX2, TSFM, SLCO1A2, CUL4B, MLF1, KRT10, CCDC7, ELAVL2, CXCL8, DRAM2, HMSD, RPL17, TGOLN2, DYNC1I2, SCAND3, ERP27, WDR13, PTPRR, APLN, RAI2, PPIAL4E, OR56B1,
POLR1B, ACACA, SLC28A3, DIXDC1, FGF14, COL9A1, ZNF71, FAM186A, SLC22A15, HOXB3, DHX36, ODAM, TMEM252, PARP15, NLRP10, KYNU, POM121, OTUD6B, IL18, TNFSF9, ANK3, MARCHF10, RESF1, SPC24, TBC1D19,
DNM3, FOCAD, KCNU1, METTL5, NFIA, BLZF1, RNF115, TET2, OR52N5, POTEF, UQCC1, BANK1, DENR, AKAP19, UPP2, PCDH18, CTNND1, CRYM, PRKCG, ABCB8, RTN4, PIR, SSX5, FCGR2C, OBI1,
CASP10, SMU1, TMOD4, MTRNR2L9, LYZL1, ITPRID2, RTL8B, ASCL4, PLPP3, TMEM68, MAT2B, LIMS2, OR13A1, COL5A2, SKAP1, RGS4, FAM111A, DCX, SLC1A4, TSPAN19, MTRNR2L7, TMEM244, CA5A, CDH9, PIK3R3,
LEF1, GSG1L

Gene set: HMGA1 (human)
